Organism: Homo sapiens
Source: TFLink, small-scale evidence

Targets (4):
- ATXN2 (ataxin 2): inferred by curator [TRRUST]; PMID 20926453, 29087512
- HMGA2 (high mobility group AT-hook 2): inferred by curator [TRRUST]; PMID 20007691, 29087512
- RBBP8 (RB binding protein 8, endonuclease): inferred by curator [TRRUST]; PMID 20713352, 29087512
- TRIM28 (tripartite motif containing 28): chromatin immunoprecipitation assay, inferred by curator [GTRD, TRRUST]; PMID 22975076, 29087512, 27924024

Transcription factor: ZNF350 (zinc finger protein 350)
